# increased renal glomerular filtration rate

Organism: Rattus norvegicus
Source: Rat Genome Database, Mammalian Phenotype annotations

greater than the normal volume of water filtered out of the plasma through glomerular capillary walls into the Bowman's capsule per unit time

Genes whose perturbation gives this phenotype (2):
- Gla (galactosidase, alpha): PMID:29979634
- Mmp2 (matrix metallopeptidase 2): PMID:37643020

Identifier: MP:0005527
Synonyms: increased GFR; increased kidney glomerular filtration rate
Parent terms: is a abnormal renal glomerular filtration rate
